Organism: Mus musculus
Source: Gene Ontology annotations
Aspect: molecular function
Evidence codes: IBA biological aspect of ancestor

Genes annotated directly (1):
- Hacl2 (2-hydroxyacyl-CoA lyase 2): enables, IBA

GO term: acetolactate synthase activity
Catalysis of the reaction: H+ + 2 pyruvate = (2S)-2-acetolactate + CO2. Can also convert 2-oxobutanoate and pyruvate to (S)-2-ethyl-2-hydroxy-3-oxobutanoate.
Identifier: GO:0003984
Parent terms: is a transketolase or transaldolase activity
